# PMC5041986-oncotarget-07-26374-s002.xlsx-Up-Gene Symbol

Organism: Homo sapiens
Source: Enrichr library Rummagene signatures
Set type: gene sets mined from supplementary tables of open-access papers
Resource: https://rummagene.com/

Labelled up (361):
ABHD3, ABHD4, ABTB1, ACP3, ACSS2, ACTA2, ADAMTS16, AFAP1L2, AFF1, AHNAK2, AKR1C1, AKR1C2, AKR1C3, AKR1C4, ALDOC, ALPK1, ANK3, ASNS, ATG14, ATG2A, ATL1, ATOSA, ATP2B4, ATP9A, B3GALT4,
BAMBI, BANP, BCAS1, BHLHE40, BHLHE41, BLNK, BMERB1, BMF, BTBD8, BTG1, BTG2, C1QTNF6, CALHM3, CAPNS2, CASQ1, CASTOR1, CBS, CCDC28A, CCKBR, CCL15, CCL23, CCL5, CCN5, CCNG2, CD248,
CD36, CD86, CDA, CDC25C, CDK19, CDKN1C, CEACAM21, CFAP251, CHAC1, CHD2, CHRNB1, CITED2, CLDN6, CLDN7, CLDN8, CLIC3, CLIP2, CNTRL, COL2A1, CREBRF, CRYBG2, CTDSP2, CWH43, CXXC5, CYP1A1,
CYP3A5, CYP4F3, CYRIA, DAPK2, DBP, DDIT3, DDIT4, DEPP1, DGKA, DOP1B, DPH3, DPH3P1, DSG3, DUSP10, EEF1A1, EEF1A1P5, EEIG1, EFNA1, EGR1, EHF, ELF3, ERBB3, FAM114A1, FAM171A2, FANK1,
FBXO32, FGD3, FNBP1L, FNIP1, FOLR1, FOXQ1, FRAT1, FTH1, FYB1, GABRE, GAREM1, GATA3, GCLC, GDPD1, GOLGB1, GOLPH3L, GPNMB, GPRC5C, GRAMD1C, GRB7, GRM7, GSN, H2BC5, HBE1, HBP1,
HDAC9, HECA, HERPUD1, HES2, HMGCL, HMGCR, HMGCS1, HPGD, HS1BP3, HSD17B7, ICAM5, IFI44, IFIH1, IFIT1, IFIT1B, IFIT2, IFIT3, IGFBP3, IL1RN, IL6R, ING4, INKA2, INSIG1, IRAG2, IRF1,
ISG15, ISG20, JMY, JUND, KDM5B, KIF3C, KLC4, KLF3, KLHL24, KRT15, LBH, LDLR, LFNG, LMO4, LNX1, LPAR5, LPIN1, LRP1, LSS, LTC4S, LURAP1L, LY96, LZTS2, MAB21L3, MAF,
MAFB, MAP1LC3B, MAP1LC3B2, MAP3K8, MARCKS, MARF1, MEGF9, MINDY1, MMAB, MMP13, MPPED2, MR1, MSMO1, MTHFR, MTUS1, MUC20, MVK, MVP, MX1, MX2, MXD3, MXD4, MXI1, MYCL, MYCLP1,
MYOG, N4BP3, NANOS1, NATD1, NCF2, NCOA3, NDRG1, NDRG4, NEDD9, NEU1, NMRK1, NOVA1, NR4A3, NUPR1, OAS2, OASL, OLFML2A, OPTN, OR9K2, ORAI3, OSBPL1A, OSCP1, OTUD1, OVGP1, P2RX7,
PAIP2B, PAPLN, PARP14, PBXIP1, PCED1B, PCK2, PCSK9, PDCD4, PDE5A, PELI1, PIK3IP1, PINK1, PKNOX2, PLD1, PLEKHA6, PMM1, PNRC1, POLD4, POU2AF2, POU2AF3, PPBP, PPP1R15A, PPP1R3B, PROC, PRODH,
PRSS8, PSCA, PTPRB, PUS10, RAB17, RAB40A, RAB40AL, RAB40B, RAB5B, RASSF5, RCSD1, REEP4, REL, RETREG1, RFX5, RHBDL1, RHBDL2, RHOU, RIDA, RILP, RIPK3, RIT1, RNASE4, RNF128, RTN4R,
SASH1, SC5D, SCD, SELENOP, SEMA5A, SEMA6C, SGPL1, SH3BP2, SLC12A8, SLC16A12, SLC17A5, SLC1A4, SLC29A3, SLC2A12, SLC35D2, SLC39A2, SLC47A1, SLC47A2, SLFN5, SMIM14, SMPDL3A, SOS2, SOX4, SPAM1, SPATA17,
SPRR1A, SPSB3, SPTBN2, SQLE, SQSTM1, SRGAP2, SRGAP3, ST6GALNAC2, STARD5, STAT2, STK38, STON1, STON1-GTF2A1L, SULT2A1, SWT1, SYNGR3, SYT1, SYTL5, TBC1D17, TBX3, TDRKH, TESK2, TIMP2, TLR3, TMEM140,
TMEM37, TMEM53, TMEM61, TMPRSS5, TMPRSS7, TNFSF10, TOM1, TP53INP1, TRANK1, TRAPPC6A, TRIM2, TRIM21, TRIM31, TSC22D3, TTC21A, TTLL1, TUBA1A, UAP1L1, UBE2H, ULBP1, ULBP2, ULBP3, ULK1, UPK2, VASH2,
VAV3, VTCN1, WASF2, WBP2, YPEL2, YPEL3, YPEL5, ZBTB10, ZFYVE1, ZNF292, ZSCAN2

Study: PMC5041986
